Disease: developmental delay with sleep apnea
Species: Rattus norvegicus
Database: Rat Genome Database disease ontology annotations
Description: An autosomal dominant intellectual developmental disorder characterized by hypotonia, global developmental delay, central and/or obstructive sleep apnea, and feeding difficulties that has material basis in heterozygous mutation in the KCNK3 gene on chromosome 2p23.
Identifier: DOID:0070717
Synonyms: DDSA
Parent terms: is a autosomal dominant intellectual developmental disorder
Evidence codes: ISO sequence orthology

Genes annotated directly (1):
- Kcnk3 (potassium two pore domain channel subfamily K member 3): ISO from ClinVar; ISO from OMIM
